Organism: Homo sapiens
Source: Gene Ontology annotations
Aspect: biological process
Evidence codes: IBA biological aspect of ancestor; IDA direct assay; IEA electronic annotation; IGI genetic interaction; IMP mutant phenotype; ISS sequence or structural similarity; NAS non-traceable author statement; TAS traceable author statement

Genes annotated directly (24):
- HMGB1 (high mobility group box 1): involved in, ISS
- RAD51 (RAD51 recombinase): involved in, TAS PMID:7988572; IDA PMID:8929543
- RUVBL2 (RuvB like AAA ATPase 2): involved in, TAS PMID:10428817
- ENDOG (endonuclease G): involved in, TAS PMID:18309324
- RAD50 (RAD50 double strand break repair protein): involved in, IDA PMID:9705271
- RAD51C (RAD51 paralog C): involved in, IDA PMID:19451272; TAS PMID:9469824
- TOP3B (DNA topoisomerase III beta): involved in, IBA
- RAG1: involved in, TAS PMID:9630231
- FEN1 (flap structure-specific endonuclease 1): involved in, IBA; IEA
- EXO1 (exonuclease 1): involved in, IGI with UniProtKB:P39875 PMID:10364235; TAS PMID:10364235; IBA; IEA
- RAD51B (RAD51 paralog B): involved in, TAS PMID:9512535
- RAD54L (RAD54 like): involved in, TAS PMID:8805304
- XRCC5 (X-ray repair cross complementing 5): involved in, TAS PMID:8073286; IEA
- THAP9 (THAP domain containing 9): involved in, IDA PMID:23349291
- RPA1 (replication protein A1): involved in, TAS PMID:8756712; IEA
- BLM (BLM RecQ like helicase): involved in, NAS PMID:10728666; NAS PMID:7585968; IEA
- MRE11 (MRE11 double strand break repair nuclease): involved in, TAS PMID:9705271
- SUPV3L1 (Suv3 like RNA helicase): involved in, IMP PMID:17961633
- TREX1 (three prime repair exonuclease 1): involved in, NAS PMID:10391904
- XRCC3 (X-ray repair cross complementing 3): involved in, TAS PMID:9660962
- RAD52 (RAD52 DNA repair protein): involved in, IMP PMID:12370410; IMP PMID:8702565; IEA
- HMGB3 (high mobility group box 3): involved in, ISS
- TOP3A (DNA topoisomerase III alpha): involved in, IBA
- RAD21 (RAD21 cohesin complex component): involved in, TAS PMID:8812457

Genes annotated directly: involved in, IEA (25):
- RTEL1 (regulator of telomere elongation helicase 1)
- ERCC1 (ERCC excision repair 1, endonuclease non-catalytic subunit)
- IHO1 (interactor of HORMAD1 1)
- XRCC4 (X-ray repair cross complementing 4)
- RECQL4 (RecQ like helicase 4)
- LIG3 (DNA ligase 3)
- ERCC5 (ERCC excision repair 5, endonuclease)
- RAG2
- SLX1A (structure-specific endonuclease subunit SLX1A)
- LIG1 (DNA ligase 1)
- GEN1 (GEN1 structure-specific endonuclease)
- RECQL5 (RecQ like helicase 5)
- PIF1 (PIF1 5'-to-3' DNA helicase)
- WRN (WRN RecQ like helicase)
- RECQL (RecQ like helicase)
- ASTE1 (asteroid structure-specific endonuclease 1)
- EXD2 (exonuclease 3'-5' domain containing 2)
- RPA4 (replication protein A4)
- RPA2 (replication protein A2)
- A0AAQ5BHU3
- MEI4 (meiotic double-stranded break formation protein 4)
- BRCA2 (BRCA2 DNA repair associated)
- MUS81 (MUS81 structure-specific endonuclease subunit)
- LIG4 (DNA ligase 4)
- RPA3 (replication protein A3)

Further genes annotated to more specific terms (169):
ANKLE1, ANKRD31, AP5S1, AP5Z1, ATM, AUNIP, BARD1, BATF, BRCA1, BRD9, BRIP1, BRME1, C14orf39, C1orf146, CCNB1IP1, CCR6, CD40LG, CDC45, CDC7, CENPS, CENPX, CHD4, CNTD1, CTBP1-DT, CYREN,
DCAF1, DMC1, EID3, EME1, EME2, EPC1, ERCC4, EXOSC3, EXOSC6, FAN1, FANCB, FANCD2, FANCM, FBH1, FIGNL1, FIRRM, GINS2, GINS4, HDAC10, HELLS, HELQ, HFM1, HMGB2, HROB, HSF2BP,
HSPD1, HTATSF1, HUS1, HUS1B, INIP, INO80, INTS3, KAT5, KDM4D, KLHDC3, M1AP, MBTD1, MCM2, MCM3, MCM4, MCM5, MCM6, MCM7, MCM8, MCM9, MCMDC2, MEIOB, MLH3, MMS22L, MND1,
MORF4L1, MSH2, MSH3, MSH4, MSH5, MSH6, NABP1, NABP2, NBN, NCAPH, NFKBIZ, NHEJ1, NIPBL, NSMCE1, NSMCE2, NSMCE3, NSMCE4A, NUCKS1, PALB2, PCYT1A, PDS5B, PGBD5, POGZ, POLL, POLN,
PPP4C, PRDM9, PRKDC, PSMC3IP, PSMD14, RAD21L1, RAD51AP1, RAD51D, RAD54B, RBBP8, REC8, REV3L, RFWD3, RHNO1, RMI1, RMI2, RNF138, RNF168, RNF169, RNF212, RNF212B, RNF8, SAMHD1, SANBR, SEM1,
SFPQ, SFR1, SHOC1, SLF1, SLF2, SLX4, SMC2, SMC4, SMC5, SMC6, SPIDR, SPO11, SWI5, SWSAP1, SYCE1, SYCE2, SYCE3, SYCP1, SYCP2, SYCP3, TCF3, TEP1, TERT, TEX11, TEX12,
TEX19, TONSL, TOP2A, TOP2B, TOP6BL, TOPBP1, TRIP13, UBE2N, UBR2, UHRF1, WDR48, XRCC1, XRCC2, XRCC6, YY1, ZFYVE26, ZGRF1, ZMYND8, ZSWIM7

GO term: DNA recombination
Any process in which a new genotype is formed by reassortment of genes resulting in gene combinations different from those that were present in the parents. In eukaryotes genetic recombination can occur by chromosome assortment, intrachromosomal recombination, or nonreciprocal interchromosomal recombination. Interchromosomal recombination occurs by crossing over. In bacteria it may occur by genetic transformation, conjugation, transduction, or F-duction.
Identifier: GO:0006310
Parent terms: is a DNA metabolic process
Child terms with annotated genes: recombinational repair (126); DNA strand displacement (1); mitotic recombination (21); DNA transposition (3); somatic cell DNA recombination (30); homologous recombination (74); DNA strand invasion (5); resolution of DNA recombination intermediates (8)
